GO term: medium-chain fatty acid biosynthetic process
Species: Mus musculus
Database: Gene Ontology annotations
Description: The chemical reactions and pathways resulting in the formation of a medium-chain fatty acid. A medium-chain fatty acid has an aliphatic tail containing 6 to 12 carbons.
Identifier: GO:0051792
Synonyms: medium chain fatty acid biosynthesis; medium chain fatty acid biosynthetic process; medium-chain fatty acid anabolism; medium-chain fatty acid biosynthesis; medium-chain fatty acid formation; medium-chain fatty acid synthesis
Parent terms: is a fatty acid biosynthetic process; is a medium-chain fatty acid metabolic process
Aspect: biological process
Evidence codes: IBA biological aspect of ancestor; IEA electronic annotation; ISO sequence orthology; ISS sequence or structural similarity

Genes annotated directly (5):
- Abhd2 (abhydrolase domain containing 2): involved in, IBA
- Olah (oleoyl-ACP hydrolase): involved in, ISS; ISO; IEA
- Oxsm (3-oxoacyl-ACP synthase, mitochondrial): involved in, ISS; IEA; ISO
- Abhd3 (abhydrolase domain containing 3): involved in, IBA
- Acot7 (acyl-CoA thioesterase 7): involved in, IEA; ISO
